Set: Candidiasis Of Vagina
Species: Homo sapiens
Database: Harmonizome dataset DisGeNET Gene-Disease Associations
Link: https://www.disgenet.org/browser/0/1/0/C0006852
Set type: disease
Association: gene-disease associations curated from genetic association studies
Measurement: genetic association by data aggregation from genome-wide association and other genetic association studies

Genes (11):
APCS, ELK3, IDO1, IL22, LRRCC1, LTF, NR4A3, PSAP, SH2D1A, SLC5A2, SOCS2
